Relations of Homo sapiens DIS3L2 in curated interaction databases, through Pathway Commons

DIS3L2 interacts with BMI1 (BioGRID) [PMID 24457600]; CACNG8 (BioGRID) [PMID 33961781]; CBX2 (IntAct/BioGRID) [PMID 21282530]; CBX4 (BioGRID) [PMID 21282530]; CDK5RAP3 (BioGRID) [PMID 35831314]; CIAO1 (BioGRID) [PMID 37689310]; COPS6 (IntAct/BioGRID/HPRD) [PMID 16169070]; EZH2 (BioGRID) [PMID 36517590]; FEZ1 (IntAct/BioGRID/HPRD) [PMID 16169070]; FTO (BioGRID) [PMID 35831314]; H2AC11 (BioGRID) [PMID 33961781]; H2AC13 (BioGRID) [PMID 33961781]; H2AC15 (BioGRID) [PMID 33961781]; H2AC16 (BioGRID) [PMID 33961781]; H2AC17 (BioGRID) [PMID 33961781]; HTT (BioGRID) [PMID 35831314]; LIN28A (BioGRID) [PMID 33961781]; MYC (BioGRID) [PMID 29467282]; MYCN (BioGRID) [PMID 35013218]; NTRK1 (BioGRID) [PMID 25921289]; NUDCD2 (BioGRID) [PMID 32665550]; PDIA3 (IntAct/BioGRID) [PMID 30021884]; PSMD5 (BioGRID) [PMID 26344197]; RELA (BioGRID) [PMID 25331947]; RPLP0 (BioGRID) [PMID 33961781].
DIS3L2 interacts with RPSA (BioGRID) [PMID 35831314]; RTP3 (BioGRID) [PMID 33961781]; SMAD4 (BioGRID) [PMID 31932471]; SRSF6 (BioGRID) [PMID 33961781]; TICAM1 (BioGRID) [PMID 33961781]; TP53 (BioGRID) [PMID 32807901]; TRIM67 (BioGRID) [PMID 36215168]; VCL (BIND) [PMID 15163412]; VIM (IntAct/BioGRID/HPRD) [PMID 16169070]; VIRMA (BioGRID) [PMID 29507755]; XRN1 (BioGRID) [PMID 29395067]; ZMYM3 (BioGRID) [PMID 35831314].